Organism: Xenopus tropicalis
Source: Gene Ontology annotations
Aspect: biological process
Evidence codes: IEA electronic annotation

Genes annotated directly (1):
- traf2 (TNF receptor associated factor 2): acts upstream of or within, IEA

GO term: TORC1 complex assembly
The aggregation, arrangement and bonding together of a set of components to form a TORC1 complex.
Identifier: GO:1905669
Synonyms: nutrient sensitive complex assembly; nutrient sensitive complex formation; rapamycin and nutrient-sensitive TOR complex assembly; rapamycin and nutrient-sensitive TOR complex formation; TOR complex 1 assembly; TOR complex 1 formation
Parent terms: is a protein-containing complex assembly
